# L-cysteine:2-oxoglutarate transaminase activity

Organism: Homo sapiens
Source: Gene Ontology annotations
Aspect: molecular function
Evidence codes: IBA biological aspect of ancestor; IDA direct assay; IEA electronic annotation; ISS sequence or structural similarity

Catalysis of the reaction: L-cysteine + 2-oxoglutarate = 2-oxo-3-sulfanylpropanoate + L-glutamate.

Genes annotated directly (2):
- CISD1 (CDGSH iron sulfur domain 1): enables, IDA PMID:36194135; IEA; IBA
- GOT1 (glutamic-oxaloacetic transaminase 1): enables, IEA; ISS

Identifier: GO:0047801
Synonyms: cysteine transaminase activity; L-cysteine:2-oxoglutarate aminotransferase activity
Parent terms: is a amino acid transaminase activity
